tooth eruption
Canis lupus familiaris, Gene Ontology annotations

The tooth development process in which the teeth enter the mouth and become visible.

Identifier: GO:0044691
Parent terms: is a animal gross anatomical part developmental process; part of odontogenesis
Aspect: biological process
Evidence codes: IEA electronic annotation

Genes annotated directly (1):
- FAM20A (FAM20A golgi associated secretory pathway pseudokinase): involved in, IEA
